# pyrophosphatase activity (GO:0016462)

Organism: Caenorhabditis elegans
Source: WormEnrichr library Coexpression Predicted GO Molecular Function 2018
Set type: genes predicted for the term from their co-expression with genes already linked to it

Genes (127):
anmt-1, aqp-9, arx-7, ash-2, atf-6, C25H3.14, C47B2.2, C47G2.3, C56E6.2, cal-1, cap-1, cap-2, ced-10, ceh-16, ceh-20, cfim-1, cks-1, cst-1, cul-6, cwn-2, cyn-11, dhhc-1, dhhc-4, dlc-3, dnj-21,
dpy-30, ekl-4, elof-1, emg-1, exc-9, exos-7, F26D11.1, F32D8.13, F42H10.6, F45G2.9, F54E7.9, fkb-1, frh-1, gna-1, gnrr-2, gst-43, gtf-2A2, haf-1, his-72, htz-1, ife-2, ife-4, inx-2, josd-1, lcmt-1,
lsm-1, lsm-3, lsm-8, lsy-22, mab-5, maea-1, mals-1, mdt-10, mdt-18, mdt-20, mdt-31, mig-2, moc-1, mrpl-13, mxl-1, nap-1, ndx-8, nfyb-1, nmat-2, nuaf-6, nxt-1, pab-2, pfn-3, plp-1, pmk-3,
pot-1, pqn-68, R07E4.3, R10E4.9, rab-35, rabr-1, rfk-1, rnf-121, rnf-5, rnp-2, rnp-3, rpb-10, rpb-12, rpb-7, rpb-9, rsp-4, rsp-6, sec-12, sec-61.G, snap-29, snr-1, snr-3, snr-5, snu-13, sox-2,
sqst-1, ssup-72, str-113, strd-1, sucl-1, taf-13, tin-10, tli-1, trpp-1, trpp-4, trpp-5, trx-4, tth-1, ubc-16, ubh-2, ufc-1, ugt-37, unc-120, vhl-1, Y39G8B.2, Y45G12C.10, Y48A6B.3, Y54E10A.10, Y54G11A.9, Y57G11C.33,
Y82E9BR.14, ZK795.3
